# Chloramphenicol

Organism: Homo sapiens
Source: Harmonizome dataset DrugBank Drug Targets
Set type: drug
Association: protein-drug associations by manual literature curation
Measurement: association by literature curation

An organochlorine compound that is dichloro-substituted acetamide containing a nitrobenzene ring, an amide bond and two alcohol functions. (Chemical Entities of Biological Interest Ontology, CHEBI_17698)

Genes (8):
CD55 CYP2C19 CYP2C8 CYP2C9 CYP3A4 CYP3A5 CYP3A7 SLC22A6

Link: http://www.drugbank.ca/drugs/DB00446
